Organism: Drosophila melanogaster
Source: Alliance of Genome Resources disease annotations
Evidence codes: IEA electronic annotation

Associated genes (2):
- LamC (Lamin C): implicated via orthology, IEA based on LMNB1 (Hsa), Lmnb1 (Mmu)
- Lam (Lamin): implicated via orthology, IEA based on LMNB1 (Hsa), Lmnb1 (Mmu)

Disease: typical adult-onset autosomal dominant demyelinating leukodystrophy
An adult onset demyelinating leukodystrophy characterized by autonomic abnormalities, pyramidal and cerebellar dysfunction, and symmetric demyelination of the CNS, presenting in the fourth or fifth decade of life, and that has material basis in a heterozygous tandem genomic duplication on chromosome 5q23 that results in an extra copy of the lamin B1 gene (LMNB1), but also alters regulatory sequences that affect expression of other genes.
Identifier: DOID:0060785
Synonyms: ADLD; adult-onset autosomal dominant demyelinating leukodystrophy; adult-onset autosomal dominant leukodystrophy; adult-onset leukodystrophy; autosomal-dominant or late-onset type Pelizaeus-Merzbacher disease; multiple sclerosis-like disorder
Parent terms: is a autosomal dominant disease; is a adult onset demyelinating leukodystrophy
